response to X-ray
Dictyostelium discoideum, Gene Ontology annotations

Any process that results in a change in state or activity of a cell or an organism (in terms of movement, secretion, enzyme production, gene expression, etc.) as a result of X-ray radiation. An X-ray is a form of electromagnetic radiation with a wavelength in the range of 10 nanometers to 100 picometers (corresponding to frequencies in the range 30 PHz to 3 EHz).

Identifier: GO:0010165
Synonyms: response to X-ray radiation stimulus
Parent terms: is a response to ionizing radiation
Aspect: biological process
Evidence codes: IBA biological aspect of ancestor

Genes annotated directly (1):
- xrcc4 (hypothetical protein): involved in, IBA
